GO term: histone H2A kinase activity
Species: Gallus gallus
Database: Gene Ontology annotations
Description: Catalysis of the transfer of a phosphate group to a histone H2A.
Identifier: GO:0140995
Parent terms: is a histone kinase activity
Child terms with annotated genes: histone H2AS1 kinase activity (1); histone H2AT120 kinase activity (1)
Aspect: molecular function
Evidence codes: IEA electronic annotation

Genes annotated directly (1):
- BUB1 (BUB1 mitotic checkpoint serine/threonine kinase): enables, IEA

Further genes annotated to more specific terms (2):
- RPS6KA5 (ribosomal protein S6 kinase A5)
- DCAF1 (DDB1 and CUL4 associated factor 1)
